dihydroorotate dehydrogenase (quinone) activity
Sus scrofa, Gene Ontology annotations

(S)-dihydroorotate + a quinone = orotate + a quinol.

Identifier: GO:0106430
Parent terms: is a dihydroorotate dehydrogenase activity; is a oxidoreductase activity, acting on the CH-CH group of donors, quinone or related compound as acceptor
Aspect: molecular function
Evidence codes: IEA electronic annotation

Genes annotated directly (1):
- DHODH (dihydroorotate dehydrogenase (quinone)): enables, IEA
